ZNF678 (zinc finger protein 678)
Homo sapiens, ChEA3 tissue library, heart

Content: genes co-expressed with the factor in samples of this tissue

Co-expressed genes (300):
ZNF254, ZNF644, ZNF681, ZNF107, N4BP2, ZNF43, LRP6, MPHOSPH9, ARID2, MIS18BP1, ZNF551, NUP155, ZNF138, ZGRF1, RFX3, PDS5B, SMARCAD1, MIB1, LIFR, XRCC2, ZBTB10, REST, ESCO2, CENPC, ARL5B,
ZNF85, ZNF660, TMPO, WDR35, QSER1, ETNK1, ZNF708, FAM111B, SMAD5, ZMYM1, ASPM, LIN54, CEP162, PTBP2, RBL1, PANK3, CCDC138, ZNF124, CCNT2, ZNF627, TOPBP1, ZNF451, RP11-255H23.2, FAM135A, ZSCAN12,
ATAD2B, ZNF92, GPATCH2, MRPL42, RLF, U2SURP, JMJD1C, BRIP1, ZNF737, MIER3, SUV39H2, ZNF850, CEP192, KIAA1586, SP4, MAPK8, ANGEL2, ICE2, TBC1D32, ZNF141, RBM12, GEN1, KIF20B, USP1, ZNF714,
ZBTB34, CDK6, CNTLN, BDP1, KLHL23, INTS2, RANBP17, AASDH, NUDT21, PYGO1, WDR76, CDKAL1, ZNF443, UTP20, CENPK, ZNF518B, RNF138, SMAD2, CCDC88A, EIF4B, ZNF480, RANBP2, CPSF6, ZNF606, FANCL,
TIA1, BARD1, CSRNP3, ERCC6L2, MCM8, ZNF268, FLVCR1, RBM26, SKIL, ZFP14, ZNF776, CNTRL, ZNF207, NDC1, CENPE, DNA2, FUBP1, SPATA7, ZNF426, ZNF519, ZNF521, RAD54B, NRIP1, HAUS6, MMP16,
TBC1D31, H1-3, ESCO1, RP11-313J2.1, ZNF614, MAGI3, TOP2B, FAT3, ZNF594, APAF1, FAM169A, CCDC14, ZNF543, LCORL, NUP58, FIRRM, RBM27, SLF1, MLH3, GSTCD, TBL1XR1, DENND11, ZNF625, ZNF726, BMPR1A,
CEP290, KIF18A, HELLS, DYNC2H1, RTKN2, ZNF780A, ZNF184, MSL2, ZNF792, SLX4IP, RSBN1, FANCB, KIF14, C4orf46, CRNKL1, ZNF35, ZNF836, MTF2, BCLAF1, ZFP82, RAPGEF6, DCLRE1A, FZD3, SF3B1, ZNF214,
ZIK1, GAS2L3, TET1, ZNF180, ZMYM4, MBTD1, TPR, ADGRL2, SPICE1, PHIP, MMS22L, BIRC6, FIGNL1, GXYLT1, ZNF33B, TFAM, ZFP62, TOP2A, TRIM36, CDC7, GPRASP3, AKAP5, PRKDC, KRABD5, BAG4,
PTAR1, GPBP1, ZNF195, ATF2, PLK4, AP000866.1, RAD51B, TTK, SETD2, NUP153, ZNF721, BNIP3P17, TUT4, DENND4C, NUP205, MEX3C, NIPBL, STAG1, SELENOI, RP11-382A20.3, KLF12, KIAA1143, ATF7IP, THOC1, IREB2,
ITGB3BP, SEPTIN14, UGT8, ZNF121, ZDBF2, CCDC169, ANAPC1, CEP350, ZNF430, SCML2, RTTN, PIBF1, GPSM2, SACK1B, KIF15, SLC60A2, PUS7L, HNRNPR, CEP57, EPC2, CTD-2561J22.2, ETAA1, ZBTB6, MANEA, HACE1,
ECT2, NCAPG, ZNF730, TRIM33, SETX, RARB, ZNF623, BRCA2, NUP50, ZNF557, TAF1B, MSH2, SRFBP1, ZFYVE16, WAPL, XRCC5, ABHD17B, CEP295, VPS54, CIP2A, RFC3, RBBP8, SIKE1, USP6NL, PGBD2,
POU2F1, NUP160, ARHGAP19, LRRC40, PRR14L, ZNF418, GMPS, LIN7C, POMK, VMA21, SENP5, LTN1, ZRANB3, PIK3C3, TMTC2, STRBP, PKN2, YOD1, ANKRD36, IFT88, MTPAP, ZBTB33, ADGRL3, PWWP2A, ZNF431
